positive regulation of inositol phosphate biosynthetic process
Canis lupus familiaris, Gene Ontology annotations

Any process that increases the rate, frequency or extent of inositol phosphate biosynthesis. Inositol phosphate biosynthetic processes are the chemical reactions and pathways resulting in the formation of an inositol phosphate, 1,2,3,4,5,6-cyclohexanehexol, with one or more phosphate groups attached.

Identifier: GO:0060732
Parent terms: is a positive regulation of phosphorus metabolic process; is a regulation of inositol phosphate biosynthetic process; is a positive regulation of carbohydrate metabolic process; is a positive regulation of alcohol biosynthetic process
Regulates: positively regulates inositol phosphate biosynthetic process
Child terms with annotated genes: positive regulation of inositol trisphosphate biosynthetic process (3)
Aspect: biological process
Evidence codes: IEA electronic annotation

Genes annotated directly (2):
- SNCA (synuclein alpha): involved in, IEA
- AVPR1B (arginine vasopressin receptor 1B): involved in, IEA

Further genes annotated to more specific terms (3):
GPER1 LHCGR P2RY6
